PD227514
Homo sapiens, Probes & Drugs

Targets (12):
- LMNA (lamin A/C): biochemical pActivity 4.95
- HTT (huntingtin): biochemical pActivity 4.8
- MAPT (microtubule associated protein tau): biochemical pActivity 4.85
- CYP2C19 (cytochrome P450 family 2 subfamily C member 19): biochemical pActivity 5.1
- CYP1A2 (cytochrome P450 family 1 subfamily A member 2): biochemical pActivity 5.8
- CYP2D6 (cytochrome P450 family 2 subfamily D member 6 (gene/pseudogene)): biochemical pActivity 4.65
- GAA (alpha glucosidase): biochemical pActivity 4.85
- CYP2C9 (cytochrome P450 family 2 subfamily C member 9): biochemical pActivity 5.65
- ALDH1A1 (aldehyde dehydrogenase 1 family member A1): biochemical pActivity 4.65
- KMT2A (lysine methyltransferase 2A): biochemical pActivity 4.95
- CYP3A4 (cytochrome P450 family 3 subfamily A member 4): biochemical pActivity 4.85
- MEN1 (menin 1): biochemical pActivity 4.95
